# cholesterol 24-hydroxylase activity

Organism: Rattus norvegicus
Source: Gene Ontology annotations
Aspect: molecular function
Evidence codes: IEA electronic annotation; ISO sequence orthology

Catalysis of the reaction: cholesterol + H+ + NADPH + O2 = (24S)-24-hydroxycholesterol + H2O + NADP+.

Genes annotated directly (1):
- Cyp46a1 (cytochrome P450, family 46, subfamily a, polypeptide 1): enables, IEA; ISO

Identifier: GO:0033781
Parent terms: is a oxidoreductase activity, acting on paired donors, with incorporation or reduction of molecular oxygen, reduced flavin or flavoprotein as one donor, and incorporation of one atom of oxygen
